# response to rapamycin

Organism: Rattus norvegicus
Source: Gene Ontology annotations
Aspect: biological process
Evidence codes: IDA direct assay; IEP expression pattern; ISO sequence orthology

Any process that results in a change in state or activity of a cell or an organism (in terms of movement, secretion, enzyme production, gene expression, etc.) as a result of a rapamycin stimulus.

Genes annotated directly (4):
- Lipa (lipase A, lysosomal acid type): acts upstream of or within, ISO
- Hnrnpd (heterogeneous nuclear ribonucleoprotein D): involved in, IDA PMID:17603996
- Foxp3 (forkhead box P3): involved in, IEP PMID:24507682
- Ifitm5 (interferon induced transmembrane protein 5): acts upstream of or within, ISO

Further genes annotated to more specific terms (7):
Larp1, Golph3, Hnrnpk, Arpc2, Nanog, Grk2, Hnf1a

Identifier: GO:1901355
Parent terms: is a response to ether; is a response to alcohol; is a response to ketone; is a response to nitrogen compound
Child terms with annotated genes: cellular response to rapamycin (7)
